GATA
Saccharomyces cerevisiae, YeastEnrichr library Pfam Domains 2019

Set type: genes whose proteins contain a domain or belong to a family

Genes (10):
- DAL80 (Dal80p)
- GAT4 (Gat4p)
- SRD1 (Srd1p)
- GAT3 (Gat3p)
- GZF3 (Gzf3p)
- ASH1 (DNA-binding transcription repressor ASH1)
- GLN3 (nitrogen-responsive transcriptional regulator GLN3)
- GAT1 (Gat1p)
- ECM23 (Ecm23p)
- GAT2 (Gat2p)
